Organism: Escherichia coli K-12
Source: Gene Ontology annotations
Aspect: cellular component
Evidence codes: IBA biological aspect of ancestor

Genes annotated directly (2):
- ppdD (prepilin-type N-terminal cleavage/methylation domain-containing protein PpdD): is active in, IBA
- eutJ (putative ethanolamine utilization chaperonin EutJ): is active in, IBA

GO term: type IV pilus
A short filamentous structure on the surface of a bacterial cell distinguished from other pili by post-translational N-methylation of the pilin monomers.
Identifier: GO:0044096
Synonyms: TFP; type 4 pilus; type IV fimbriae
Parent terms: is a pilus
